Disease: Carcinoma, Lobular
Species: Homo sapiens
Database: Comparative Toxicogenomics Database
Identifier: MESH:D018275

Marker or mechanism genes (7):
- TP53BP2 (tumor protein p53 binding protein 2): PMID 28650484
- MYH9 (myosin heavy chain 9): PMID 28650484
- PPP1R12B (protein phosphatase 1 regulatory subunit 12B): PMID 28650484
- CDH1 (cadherin 1): PMID 17660459, 8557030
- STAT5A (signal transducer and activator of transcription 5A): PMID 15609129
- AGTR2 (angiotensin II receptor type 2): PMID 8389152
- AGTR1 (angiotensin II receptor type 1): PMID 8389152
